# EP4 subtype prostaglandin E2 receptor binding

Organism: Bos taurus
Source: Gene Ontology annotations
Aspect: molecular function
Evidence codes: IEA electronic annotation

Binding to an EP4 subtype prostaglandin E2 receptor.

Genes annotated directly (1):
- FEM1A (fem-1 homolog A): enables, IEA

Identifier: GO:0031867
Synonyms: prostanoid EP4 receptor binding
Parent terms: is a prostanoid receptor binding
